Organism: Bos taurus
Source: Gene Ontology annotations
Aspect: biological process
Evidence codes: IEA electronic annotation

Genes annotated directly (1):
- IGFBP5 (insulin like growth factor binding protein 5): involved in, IEA

GO term: negative regulation of skeletal muscle hypertrophy
Any process that stops, prevents or reduces the frequency, rate or extent of skeletal muscle hypertrophy.
Identifier: GO:1904205
Synonyms: down regulation of skeletal muscle hypertrophy; down-regulation of skeletal muscle hypertrophy; downregulation of skeletal muscle hypertrophy
Parent terms: is a negative regulation of muscle hypertrophy; is a negative regulation of muscle adaptation; is a regulation of skeletal muscle hypertrophy
Regulates: negatively regulates skeletal muscle hypertrophy
